Phenotype: abnormal stomach epithelium
Species: Xenopus laevis
Database: Xenbase phenotype annotations
Description: Abnormality of stomach epithelium.
Identifier: XPO:0131683
Synonyms: abnormality of stomach epithelium

Genes whose perturbation gives this phenotype (2):
- pitx2.L (paired like homeodomain 2 L homeolog): morpholino injection PMID:28242610
- pitx2.S (paired like homeodomain 2 S homeolog): morpholino injection PMID:28242610
